Organism: Mus musculus
Source: miEAA, miRBase Seed family mature

microRNAs (1):
mmu-miR-7233-5p

microRNA set: GUUAGGG
